Set: Normocytic Anemia
Species: Homo sapiens
Database: Harmonizome dataset DisGeNET Gene-Disease Associations
Link: https://www.disgenet.org/browser/0/1/0/C0085577
Set type: disease
Association: gene-disease associations curated from genetic association studies
Measurement: genetic association by data aggregation from genome-wide association and other genetic association studies

Genes (12):
CRP, ACHE, MYD88, TET2, SF3B1, RPS29, EFL1, ALB, ALDOA, HK1, BPGM, TPI1
